# HSC2

Organism: Homo sapiens
Source: Harmonizome dataset CCLE Cell Line Gene CNV Profiles
Set type: cell line
Association: gene-cell line associations by copy number variation of gene across cell lines
Measurement: copy number variation by microarray

A immortal human mouth-derived cell line cell that has the characteristics: Human cell line derived from oral squamous cell carcinoma occurred in 69-yo, male patient. HLA-A 24/. TKG0487 (Deposited from Tohoku Univ.). (Cell Line Ontology, CLO_0051383)

High copy number (61):
- CHCHD2 (coiled-coil-helix-coiled-coil-helix domain containing 2)
- NUPR2 (nuclear protein 2, transcriptional regulator)
- PHKG1 (phosphorylase kinase catalytic subunit gamma 1)
- SUMF2 (sulfatase modifying factor 2)
- SEPTIN7 (septin 7)
- SNORA15 (small nucleolar RNA, H/ACA box 15)
- CCT6A (chaperonin containing TCP1 subunit 6A)
- NIPSNAP2 (nipsnap homolog 2)
- PSPH (phosphoserine phosphatase)
- SEPTIN14 (septin 14)
- MRPS17 (mitochondrial ribosomal protein S17)
- ZNF713 (zinc finger protein 713)
- STIP1 (stress induced phosphoprotein 1)
- DNAJC15 (DnaJ heat shock protein family (Hsp40) member C15)
- MACROD1 (mono-ADP ribosylhydrolase 1)
- FKBP9P1 (FKBP prolyl isomerase 9 pseudogene 1)
- LANCL2 (LanC like glutathione S-transferase 2)
- VOPP1 (VOPP1 WW domain binding protein)
- EGFR (epidermal growth factor receptor)
- EGFR-AS1 (EGFR antisense RNA 1)
- GARIN2 (golgi associated RAB2 interactor family member 2)
- MIR944 (microRNA 944)
- ATP6V1D (ATPase H+ transporting V1 subunit D)
- PLEK2 (pleckstrin 2)
- EIF2S1 (eukaryotic translation initiation factor 2 subunit alpha)
- TMEM229B (transmembrane protein 229B)
- VTI1B (vesicle transport through interaction with t-SNAREs 1B)
- RDH11 (retinol dehydrogenase 11)
- RDH12 (retinol dehydrogenase 12)
- GPHN (gephyrin)
- PIGH (phosphatidylinositol glycan anchor biosynthesis class H)
- PALS1 (protein associated with LIN7 1, MAGUK p55 family member)
- PLEKHH1 (pleckstrin homology, MyTH4 and FERM domain containing H1)
- SEC61G (SEC61 translocon subunit gamma)
- ZFYVE26 (zinc finger FYVE-type containing 26)
- ARG2 (arginase 2)
- SLC10A6 (solute carrier family 10 member 6)
- RAD51B (RAD51 paralog B)
- ANXA4 (annexin A4)
- EBPL (EBP like)
- KPNA3 (karyopherin subunit alpha 3)
- TAS2R43 (taste 2 receptor member 43)
- SPRYD7 (SPRY domain containing 7)
- ARL11 (ARF like GTPase 11)
- CTAGE10P (CTAGE family member 10, pseudogene)
- MIR3613 (microRNA 3613)
- KCNRG (potassium channel regulator)
- TRIM13 (tripartite motif containing 13)
- MIR16-1 (microRNA 16-1)
- MIR15A (microRNA 15a)
- TAS2R14 (taste 2 receptor member 14)
- PRH2 (proline rich protein HaeIII subfamily 2)
- TAS2R13 (taste 2 receptor member 13)
- TAS2R20 (taste 2 receptor member 20)
- TAS2R50 (taste 2 receptor member 50)
- PRAMEF4 (PRAME family member 4)
- PRAMEF10 (PRAME family member 10)
- DLEU2 (deleted in lymphocytic leukemia 2)
- THAP1 (THAP domain containing 1)
- MIR4469 (microRNA 4469)
- RNF170 (ring finger protein 170)

Low copy number (178):
OR2M5, OR2T4, OR2M2, HERC2, PTH2R, ANKRD20A1, RNF152, TANC1, OR2T6, CYP2C9, LRRC37BP1, OR14C36, OR2M3, OR2M7, SH3GL1P2, OR2T5, ACVR1C, PGBD2, OR14I1, OR2T33, RPRD2, OR2G6, OR2M4, OR2T12, OR2T1,
LYPD8, OR2T29, LOC440434, WDSUB1, LOC100134317, OR2T35, MAG, ZNF692, CCDC141, ZNF672, LINC00665, OR2T3, MIR3124, OR2T34, LOC400736, UBXN6, AP3B1, ZNF471, NGEF, SH3BP5L, TPTE2P1, PRAMEF9, PRAMEF15, PRAMEF14, GNB5,
BCL2L10, MIR1266, MAPK6, ZFP82, GTF2H2, LOC647859, LINC00240, LGALS9B, OR2T27, MYO5C, CCBE1, NAIP, GUSBP9, LOC642426, RIMBP2, ANKRD36, BAZ2B, BCAR3, HBQ1, HBA1, HBA2, HBM, POLR3K, SNRNP25, MYO5A,
SHF, HECW2, KCNIP4-IT1, OR2T2, MPG, ZNF623, LRP1B, LUC7L, CHN2, RHBDF1, HBZ, ANKRD11, LOC100130700, LOC283914, B3GALT2, RAP1GAP2, LOC146481, LINC01341, NPRL3, UGT2B15, VN1R5, ZNF669, LINC02897, MIR3916, SORCS1,
ZNF496, GCSAML-AS1, OR2W5, OR2C3, OR2B11, KIAA0825, OR2T10, AHCTF1, OR2T11, NCOA7, FMN2, NLRP3, ZNF695, ZNF670, ZNF124, OR2AK2, OR2W3, OR2L8, OR2T8, OR2M1P, OR2G3, OR13G1, OR2G2, GCSAML, OR6F1,
ASIC2, GFUS, SCCPDH, LOC255654, SETMAR, SUMF1, ZNF670-ZNF695, TP53TG3D, OR14A16, OR2L2, OR11L1, OR2L1P, OR2L5, OR1C1, TAS2R19, DRC8, TFB2M, CNST, OR2L3, TRIM58, CD200, MYC, SLC25A37, TNFRSF19, BBS9,
IMPA2, APBA2, RUNX1, CNTN4, TBC1D3B, NLGN1, MIR1207, POU5F1B, MIR1204, CASC8, FGF7P6, NCKAP5, RNF138, MIR1206, MIR1208, MIR1205, SACK1A-AS1, SACK1A, MIR4663, FBXO32, TBC1D31, MEP1B, C8orf76, ZHX1-C8orf76, ZHX1,
LRATD2, PCAT1, NTAQ1
